Organism: Homo sapiens
Source: Enrichr library Rare Diseases GeneRIF ARCHS4 Predictions
Set type: genes associated with a disease
Resource: https://www.ncbi.nlm.nih.gov/gene/about-generif

Genes (200):
USF2, ANAPC2, CCR5, SLC36A1, LILRB4, TMBIM1, CHPF2, ATXN7L3, PPARD, CLCN7, TFE3, ABCD1, SDF4, TNS3, LASP1, PSAP, GNAI2, PLXND1, CAPNS1, TAOK2, PLAUR, KIAA0930, C1QC, CAPG, TOLLIP,
RAB35, GAA, CSF1R, HMOX1, EHD1, APLP2, ARL8A, VAC14, AP1B1, CTSH, PNPLA6, LRP10, RXRA, MYO9B, NUCB1, ABHD12, IGF2R, DNAJC5, SCAF1, KLF16, GAK, LRP1, OSGIN1, CD63, APOE,
C1QA, SRXN1, MAFG, TTYH3, NAGLU, MVP, RAB7B, CTSB, ZDHHC5, CD14, ATP6AP1, PPP1R12C, ARHGAP31, BCL3, AP5Z1, LAMP1, RNH1, GRINA, TLN1, CREG1, NR1H3, UPF1, ENG, SQSTM1, TREM2,
CTSZ, TICAM1, FCGRT, MGAT4B, NIBAN2, UBTD1, MMP9, FLII, AKT1S1, PXDC1, LHFPL2, SEC61A1, TPP1, PIP5K1C, ICAM1, NDST1, ARAP1, GNS, CYP27A1, FURIN, INPPL1, SLC66A2, RAPGEF1, ARHGEF11, TMEM259,
TBC1D2, CTSL, SPHK1, CHMP4B, TYMP, ARHGEF10L, TOM1, FPR3, MAPKAPK2, SQOR, CD81, NPL, SLC38A10, GRN, TGOLN2, TPCN1, APH1A, ISY1-RAB43, ZSWIM8, ATRN, UAP1L1, UNC93B1, GM2A, RP11-295K3.1, ARHGEF2,
CTSD, SBNO2, RNASE1, CLPTM1, CMKLR1, NPC2, ACP5, TMEM127, SIRPA, TCIRG1, VSIG4, CENPB, PKD2L1, HEXB, MINK1, SPSB1, TIMP2, SLCO2B1, CYFIP1, TPD52L2, PACSIN2, DPP7, CEBPB, NINJ1, AMDHD2,
IL13RA1, PLA2G7, TMEM51, WDR81, TNIP1, SLC39A7, MMP14, IFI30, ABR, METRNL, FAM20C, HS1BP3, LGMN, MGAT1, OGFR, MOGS, CTSA, FUCA1, CCR1, ANXA11, GNB2, PI4K2A, EMILIN2, MAN2B1, TBC1D9B,
TMEM63B, P4HB, PDXK, SLC16A3, PLEKHM2, PLD3, ACP2, SRC, CD68, FTL, AGAP3, STAB1, INF2, SLC49A3, RAB20, PLXNB2, CD163, SLC15A3, WDR1, SIGLEC1, SLC4A2, RAB5C, TSPAN4, CDC42BPB, PLEKHO2

Gene list: Niemann-Pick disease
